Organism: Canis lupus familiaris
Source: miRDB v6.0
Method: targets predicted by MirTarget, scored from 50 to 100; a score above 80 is most likely real

Predicted targets, score 80 to 90 (14):
ENPP1, GPD1, CLEC7A, TXLNG, DONSON, PER2, SEMA3A, ELMOD2, ZBTB26, YBX1, MAP3K2, RAB30, LINGO2, OGN

Predicted targets, score 90 to 100 (2):
CUL4B, LZTS3

Transcript models since retired from RefSeq, score 80 or more (35):
XM_005633433, XM_845749, XM_014119983, XM_014117802, XM_014122479, XM_549041, XM_014113785, XM_014117804, XM_014117806, XM_846858, XM_014117800, XM_014106488, XM_005642065, XM_005629502, XM_014119721, XM_005629500, XM_014107231, XM_014109694, XM_005629501, XM_014114273, XM_014111840, XM_014114272, XM_014117801, XM_014111841, XM_005635925,
XM_014117803, XM_014117805, XM_014107230, XM_005626700, XM_005635927, XM_005631000, XM_005639335, XM_005641214, XM_014119795, XM_014117799

microRNA: cfa-miR-379
